A band
Drosophila melanogaster, Gene Ontology annotations

The dark-staining region of a sarcomere, in which myosin thick filaments are present; the center is traversed by the paler H zone, which in turn contains the M line.

Identifier: GO:0031672
Synonyms: A disc; anisotropic disc; Q disc; transverse disc
Parent terms: is a cellular anatomical structure; part of sarcomere
Child terms with annotated genes: M band (16); H zone (3)
Aspect: cellular component
Evidence codes: IDA direct assay; IEA electronic annotation

Genes annotated directly (5):
- Lasp (lasp): located in, IDA PMID:25113030
- fln (flightin): located in, IDA PMID:8486738
- Mf (Myofilin): located in, IDA PMID:15769842
- bt (bent): located in, IEA
- Mhc (Myosin heavy chain): located in, IDA PMID:18199432; IEA

Further genes annotated to more specific terms (18):
Gpdh1, Pax, TBPH, Pgk, tmod, mib2, Pglym78, dia, Obsc, mask, ball, Gapdh1, zormin, Prm, Ald1, Tpi, bsf, mbl
